mitochondrial membrane organization (GO:0007006)
Danio rerio, FishEnrichr library GO Biological Process 2018

Set type: genes annotated to a Gene Ontology biological process

Genes (9):
- si:dkey-251i10
- si:dkey-82o10
- slc25a4 (solute carrier family 25 member 4)
- slc25a42 (solute carrier family 25 member 42)
- slc25a5 (solute carrier family 25 member 5)
- slc25a6 (solute carrier family 25 member 6)
- tafazzin (tafazzin, phospholipid-lysophospholipid transacylase)
- timm50 (translocase of inner mitochondrial membrane 50 homolog (S. cerevisiae))
- tmem11 (transmembrane protein 11)
